Organism: Homo sapiens
Source: Harmonizome dataset Pathway Commons Protein-Protein Interactions
Set type: interacting protein
Association: protein-protein associations from low-throughput or high-throughput protein-protein interaction data
Measurement: association by data aggregation

Genes (1646):
AARS1, ABAT, ABCE1, ABCF1, ABHD12, ABL1, ABR, ACAA1, ACACA, ACAD9, ACAP2, ACAT1, ACLY, ACO2, ACOT11, ACOT13, ACOT8, ACP1, ACSL4, ACSM3, ACSS2, ACTA2, ACTB, ACTBL2, ACTC1,
ACTG1, ACTG2, ACTN1, ACTN4, ACTR1A, ACTR2, ACTR3, ADAM10, ADAMTSL4, ADRM1, AFDN, AFG3L2, AGFG1, AGK, AGR2, AHNAK, AIDA, AIFM1, AIMP1, AIMP2, AK2, AKR1C1, AKR7A2, AKT1S1, ALDH18A1,
ALDH1B1, ALDOA, ALDOC, ALG1, ALYREF, ANAPC10, ANKHD1, ANKRD11, ANKRD17, ANP32A, ANP32B, ANPEP, ANXA1, ANXA11, ANXA2, ANXA3, ANXA4, ANXA5, ANXA6, ANXA7, ANXA9, AP1B1, AP1G1, AP1M2, AP1S1,
AP2A1, AP2A2, AP2B1, AP2M1, AP2S1, AP3B1, AP3D1, AP3S1, APEX1, APOBEC3C, APOE, APP, APRT, ARAP1, ARCN1, ARF1, ARF4, ARF5, ARF6, ARFGEF2, ARHGAP1, ARHGAP35, ARHGAP8, ARHGDIB, ARHGEF1,
ARHGEF10L, ARL1, ARL2, ARL6IP1, ARL8A, ARL8B, ARPC3, ARPC4, ARRB1, ASAH1, ASB17, ASF1A, ASH2L, ASNS, ASPH, ASPSCR1, ATAD3A, ATG5, ATG7, ATIC, ATM, ATP1A1, ATP1B3, ATP2A2, ATP4A,
ATP5F1A, ATP5F1B, ATP5F1C, ATP5F1D, ATP5ME, ATP5MF, ATP5MG, ATP5MK, ATP5PB, ATP5PD, ATP5PF, ATP5PO, ATP6V0C, ATP6V0D1, ATP6V1A, ATP6V1B2, ATP6V1C1, ATP6V1C2, ATP6V1D, ATP6V1E1, ATP6V1G1, ATP6V1H, ATXN10, ATXN2L, AUP1,
AURKA, AURKB, BABAM2, BACH1, BAG2, BAG6, BAX, BAZ1A, BAZ1B, BCAP29, BCAP31, BCAS2, BCCIP, BCL7C, BET1, BIN1, BLOC1S5, BLOC1S6, BLVRB, BMP2K, BOLA2, BPNT1, BROX, BSG, BUB3,
BYSL, BZW1, BZW2, C11orf58, C1orf35, C1QBP, C3, CAB39, CACYBP, CAD, CADPS2, CALM1, CALR, CAMSAP3, CAND1, CANX, CAP1, CAPG, CAPN1, CAPNS1, CAPRIN1, CAPZA1, CAPZA2, CAPZB, CASK,
CASP3, CASP8, CBL, CBS, CBX3, CCAR1, CCDC124, CCDC22, CCDC47, CCDC50, CCDC59, CCDC85C, CCND1, CCT2, CCT3, CCT4, CCT5, CCT6A, CCT7, CCT8, CD109, CD276, CD2AP, CD44, CD55,
CD59, CD9, CDC23, CDC42, CDC42BPB, CDC5L, CDC73, CDIPT, CDK1, CDK2, CDK4, CDK5, CELF2, CENPV, CEP55, CEPT1, CES2, CFL1, CHAF1A, CHCHD3, CHCHD6, CHD3, CHD4, CHMP1A, CHMP1B,
CHMP2A, CHMP4B, CHMP5, CHP1, CIRBP, CISD2, CKAP5, CLASP1, CLIC1, CLIC2, CLIC5, CLNS1A, CLPB, CLPP, CLPX, CLTA, CLTB, CLTC, CLTCL1, CNBP, CNDP2, CNN2, CNOT1, CNOT12, CNP,
CNPY3, COA5, COASY, COG1, COG3, COG4, COG6, COL1A1, COMMD3, COMT, COPA, COPB1, COPB2, COPE, COPG1, COPG2, COPS2, COPS3, COPS4, COPS5, COPS6, COPS7A, COPS7B, COPS8, COPZ1,
CORO1B, CORO1C, COX17, COX4I1, COX5A, COX5B, COX6C, COXFA4, CPM, CPNE1, CPNE3, CPSF6, CPSF7, CPT2, CS, CSE1L, CSNK1A1, CSNK2A1, CSNK2A2, CSNK2B, CSPG4, CTNNB1, CTNND1, CTPS1, CTSD,
CTSH, CTTN, CUL2, CUL3, CUL4A, CYB5B, CYB5R3, CYCS, CYFIP1, DAB2, DAD1, DAG1, DAGLB, DARS1, DAZAP1, DBN1, DCPH1, DCTN2, DCTN3, DDOST, DDX1, DDX17, DDX18, DDX21, DDX28,
DDX39B, DDX3X, DDX42, DDX47, DDX5, DDX6, DECR1, DES, DGKK, DGKQ, DHCR7, DHRS7, DHRS7B, DHX15, DHX16, DHX29, DHX30, DHX9, DIAPH1, DIDO1, DIMT1, DIRAS2, DLD, DNAAF5, DNAJA1,
DNAJA2, DNAJA4, DNAJB1, DNAJC11, DNAJC7, DNAJC9, DNM1L, DNM2, DNMBP, DNMT1, DOCK1, DOCK5, DOCK6, DOK2, DPM1, DRG1, DSG2, DSP, DST, DSTN, DTD1, DTYMK, DUSP3, DYNC1H1, DYNC1I2,
DYNC1LI2, DYNLL2, EBNA1BP2, ECPAS, ECSIT, EDC4, EEF1A1, EEF1A2, EEF1B2, EEF1D, EEF1E1, EEF1G, EEF2, EFHD2, EFTUD2, EHD1, EHD4, EIF2B1, EIF2B2, EIF2B3, EIF2B4, EIF2B5, EIF2D, EIF2S1, EIF2S3,
EIF3A, EIF3B, EIF3C, EIF3D, EIF3E, EIF3F, EIF3I, EIF3K, EIF3L, EIF4A1, EIF4A3, EIF4E, EIF4G1, EIF4G2, EIF4G3, EIF4H, EIF5, EIF5B, ELAVL1, ELMO1, ELMO3, ELOB, ELOC, EMD, EMG1,
ENG, ENO1, ENOPH1, EPB41, EPB41L2, EPHA2, EPHX1, EPN1, EPRS1, EPS15, EPS15L1, EPS8, EPS8L2, EPS8L3, ERGIC1, ERGIC3, ERLIN1, ERLIN2, ESD, ESS2, ESYT1, ESYT2, ETF1, ETFA, EVI5L,
EXOC1, EXOC2, EXOC3, EXOC4, EXOC5, EXOC6, EXOC7, EXOC8, EZR, FAM162A, FAM186B, FANCD2, FANCI, FARSB, FASN, FAU, FBL, FDFT1, FEN1, FERMT2, FERMT3, FGD4, FIG4, FIP1L1, FIS1,
FKBP1A, FKBP4, FKBP8, FLNA, FLNB, FLNC, FLOT1, FLOT2, FLYWCH1, FN1, FNBP1L, FNTB, FOLR1, FRMPD3, FSCN1, FUBP1, FUBP3, FUS, G3BP1, G6PD, GAA, GALE, GALK1, GANAB, GAPDH,
GAR1, GARS1, GART, GATAD2A, GBF1, GCN1, GDI1, GDI2, GFAP, GID8, GIGYF1, GIGYF2, GIPC1, GLMN, GLRX3, GLUD1, GLYR1, GMPS, GNA11, GNAI1, GNAI2, GNAI3, GNAS, GNB1, GNB1L,
GNB3, GNB4, GNE, GNL3L, GOLGA7, GOLIM4, GOLPH3, GOPC, GOSR1, GOSR2, GOT1, GP1BB, GPA33, GPI, GPN1, GPRC5A, GRB2, GRIPAP1, GSK3B, GSN, GSTK1, GSTO1, GSTP1, GTF2B, GTF3C3,
GTF3C4, GTF3C5, GTPBP4, GTSE1, H1-3, H1-4, H1-5, H2AC1, H2AZ2, H2BC11, H2BC12L, H2BC13, H3-4, H4C6, HACD3, HADHA, HADHB, HBA2, HBE1, HBG1, HBG2, HBZ, HCFC1, HDAC1, HDHD5,
HEATR1, HEBP2, HEY1, HGS, HIKESHI, HIP1, HIP1R, HK2, HLA-A, HLA-C, HM13, HMGA1, HMGB1, HMGB2, HMMR, HNF4A, HNRNPA0, HNRNPA1, HNRNPA2B1, HNRNPA3, HNRNPAB, HNRNPC, HNRNPD, HNRNPDL, HNRNPF,
HNRNPH1, HNRNPH2, HNRNPH3, HNRNPK, HNRNPL, HNRNPM, HNRNPR, HNRNPU, HOOK1, HOXA9, HOXB9, HOXC8, HOXC9, HP1BP3, HSD17B10, HSD17B12, HSP90AA1, HSP90AB1, HSP90B1, HSPA1B, HSPA5, HSPA6, HSPA8, HSPA9, HSPB1,
HSPBP1, HSPD1, HSPE1, HSPG2, HSPH1, HTT, HUWE1, HYOU1, IARS1, IDH1, IDH2, IDI1, IER3IP1, IGF2BP1, IGF2BP2, IGF2BP3, IGF2R, IGHG1, ILF2, ILF3, ILK, ILKAP, IMMT, IMPDH2, INPP4B,
INPPL1, IPCEF1, IPO4, IPO5, IPO7, IQGAP1, IQGAP2, IQGAP3, IRAK1, IRS4, IST1, ITGA4, ITGA5, ITGAV, ITGB1, ITSN2, JAK1, JCHAIN, JUP, KANK2, KARS1, KHSRP, KIDINS220, KIF1A, KIF20B,
KIF2A, KIF2C, KIF4A, KIF5B, KIFC1, KLC1, KLC2, KLC4, KLF16, KNTC1, KPNA2, KPNB1, KRT1, KRT10, KRT16, KRT18, KRT19, KRT2, KRT31, KRT5, KRT6A, KRT77, KRT8, KRT9, KRTCAP2,
KYNU, L1CAM, LAMP1, LAP3, LARP1, LARS1, LASP1, LCP1, LDHA, LDHB, LENG1, LETM1, LGALS1, LGALS3, LGALS4, LGMN, LGR5, LIN7C, LMAN1, LMAN2, LMNA, LMNB1, LMO7, LONP1, LRBA,
LRCH4, LRP10, LRPPRC, LRRC59, LSM12, LSM14A, LSM2, LSM3, LTN1, LYPLA1, LYPLA2, LYPLAL1, M6PR, MACF1, MACROD1, MACROH2A1, MAD2L1, MAIP1, MAP2K3, MAP2K4, MAP4, MAP7, MAP7D2, MAPK1, MAPK14,
MAPK3, MAPK7, MAPK8, MAPK8IP3, MAPKAPK3, MAPRE1, MARCKS, MARK2, MARS1, MATR3, MAZ, MBNL1, MCM2, MCM3, MCM4, MCM5, MCM6, MCM7, MDH2, MDN1, MED14, MED30, MED8, MEMO1, MFSD1,
MICAL1, MICALL1, MIF, MINPP1, MKI67, MLF2, MLLT11, MLPH, MMS19, MOGS, MOSPD2, MPP1, MPZL1, MROH1, MRPL13, MRPL19, MRPL43, MRPS23, MRPS28, MRPS34, MRPS6, MRTO4, MSANTD4, MSN, MSX1,
MTA2, MTHFD1, MTNR1A, MTOR, MTREX, MVB12A, MVP, MX1, MYBBP1A, MYH10, MYH11, MYH14, MYH9, MYL12A, MYL12B, MYL4, MYL6, MYL6B, MYO18A, MYO1B, MYO1C, MYO1E, MYO1F, MYO6, MYO7B,
MYO9A, MYOF, MZT2B, NAA15, NAA38, NACA, NADSYN1, NAP1L1, NAPA, NAPG, NARS1, NAT10, NCAPG, NCBP1, NCKAP1, NCOR1, NDUFA13, NDUFA2, NDUFA5, NDUFA8, NDUFA9, NDUFAF3, NDUFAF4, NDUFS1, NDUFS3,
NDUFS7, NDUFV2, NECAP2, NEDD4, NEFH, NEFM, NHERF1, NHP2, NIBAN2, NIF3L1, NIPSNAP1, NME1, NME2, NOMO3, NONO, NOP58, NPEPPS, NPM1, NQO1, NRAS, NRBP1, NRF1, NSDHL, NSF, NSMCE3,
NSUN2, NTPCR, NUCLEOLIN, NUDC, NUDT21, NUMA1, NUP155, NUP188, NUP205, NUP210, NUP214, NUP50, NUP93, OLA1, OPA1, OSBP, OSBPL10, OSBPL8, OTUB1, OXSR1, P4HB, PA2G4, PABPC1, PABPC4, PAFAH1B2,
PAFAH1B3, PAICS, PARP1, PCBP1, PCBP2, PCK2, PCM1, PCMT1, PCNA, PCYOX1, PDAP1, PDCD10, PDCD4, PDCD5, PDCD6, PDCD6IP, PDCD7, PDHA1, PDHB, PDIA3, PDIA4, PDIA6, PDLIM5, PDS5A, PDS5B,
PDXK, PELP1, PES1, PFDN2, PFKFB2, PFKL, PFKM, PFKP, PFN1, PGAM5, PGK1, PGM2, PGRMC1, PGRMC2, PHB1, PHB2, PHF5A, PHGDH, PI4KA, PICALM, PIK3C2B, PIK3R1, PIK3R2, PIN1, PIP4K2C,
PITPNA, PITPNB, PKLR, PKM, PKN2, PLA2G4A, PLA2G4B, PLCB3, PLCD3, PLEC, PLEK2, PLEKHA2, PLEKHA5, PLEKHA7, PLEKHF2, PLEKHG3, PLEKHH1, PLIN3, PLS1, PLS3, PLXNB2, PMVK, PNKD, PNP, POLDIP2,
POLR1C, POLR2A, POLR2C, POLR2H, PPA1, PPBP, PPFIA3, PPIA, PPIB, PPID, PPIH, PPIL1, PPM1A, PPP1CA, PPP1CB, PPP1R7, PPP1R9B, PPP2CA, PPP2CB, PPP2R1A, PPP2R1B, PPP2R2D, PPP2R5C, PPP4R3A, PPP5C,
PPP6C, PPT1, PRAF2, PRC1, PRDX1, PRDX2, PRDX3, PRDX6, PRKAB1, PRKAG1, PRKAR2A, PRKCA, PRKCB, PRKCD, PRKDC, PRMT1, PRMT5, PROCR, PRPF19, PRPF3, PRPF31, PRPF4, PRPF8, PRPS2, PRRC2C,
PRXL2A, PSEN1, PSMA1, PSMA2, PSMA3, PSMA4, PSMA5, PSMA6, PSMA7, PSMB1, PSMB2, PSMB3, PSMB5, PSMB6, PSMC1, PSMC5, PSMC6, PSMD11, PSMD12, PSMD13, PSMD2, PSMD3, PSMD6, PSMD9, PSME3,
PSMG1, PSMG2, PTBP1, PTBP3, PTER, PTGES3, PTK2, PTP4A1, PTPN1, PTPN11, PTPN23, PTRH2, PUF60, PUM1, PUS1, PYCR1, PYGB, QARS, QKI, RAB11A, RAB11B, RAB13, RAB14, RAB17, RAB18,
RAB19, RAB1A, RAB1B, RAB21, RAB23, RAB2A, RAB33B, RAB35, RAB3GAP1, RAB43, RAB5A, RAB5B, RAB5C, RAB6A, RAB7A, RAB8A, RAB8B, RAB9A, RABAC1, RABEP1, RABL3, RABL6, RAC1, RAC2, RAC3,
RACGAP1, RACK1, RAD23A, RAE1, RALA, RALB, RALY, RAN, RANBP1, RANBP17, RANBP9, RANGAP1, RAP1A, RAP1B, RAP1GDS1, RAP2B, RAP2C, RAPGEF4, RARS1, RASL11A, RAVER1, RBBP4, RBFOX2, RBM12, RBM14,
RBM3, RBM39, RBM4, RBMX, RBX1, RCBTB1, RCC1, RCC2, RCN2, RER1, RFC4, RFT1, RHEB, RHOA, RHOT1, RHOT2, RIF1, RIMS1, RINT1, RMND1, RNF2, RNH1, RNPC3, RPA1, RPA2,
RPA3, RPL10, RPL10A, RPL11, RPL12, RPL13, RPL13A, RPL14, RPL15, RPL17, RPL18, RPL18A, RPL19, RPL21, RPL22, RPL23, RPL23A, RPL24, RPL26, RPL27, RPL27A, RPL28, RPL29, RPL3, RPL30,
RPL31, RPL35, RPL35A, RPL36, RPL38, RPL4, RPL5, RPL6, RPL7, RPL7A, RPL8, RPLP0, RPLP1, RPLP2, RPN1, RPN2, RPRD1A, RPS10, RPS11, RPS13, RPS14, RPS15, RPS15A, RPS16, RPS18,
RPS19, RPS19BP1, RPS2, RPS20, RPS21, RPS23, RPS24, RPS25, RPS26, RPS27, RPS27L, RPS28, RPS3, RPS3A, RPS4X, RPS5, RPS6, RPS6KA5, RPS7, RPS8, RPS9, RPSA, RRAS2, RSF1, RSL1D1,
RSU1, RTCB, RTN3, RTRAF, RUVBL1, RUVBL2, S100A7, S100A8, SACK1D, SACM1L, SAR1A, SAR1B, SARS1, SART3, SCAMP1, SCAMP2, SCAMP3, SCAP, SCARB2, SCFD1, SCFD2, SCO2, SCP2, SCRIB, SDCBP,
SDF4, SDHA, SDHB, SEC16A, SEC22B, SEC23A, SEC23B, SEC24B, SEC24C, SEC31A, SEC61A1, SEC61B, SEL1L, SEPTIN10, SEPTIN11, SEPTIN14, SEPTIN2, SEPTIN7, SEPTIN8, SEPTIN9, SERBP1, SERPINB1, SERPINB6, SERPINE1, SET,
SF1, SF3A3, SF3B1, SF3B3, SF3B5, SFPQ, SFT2D3, SFXN1, SGK3, SGTA, SHB, SHMT2, SIGMAR1, SIN3A, SIPA1, SKA3, SKP1, SLC16A1, SLC1A5, SLC25A1, SLC25A10, SLC25A11, SLC25A12, SLC25A13, SLC25A18,
SLC25A3, SLC25A33, SLC25A4, SLC25A5, SLC25A6, SLC2A1, SLC30A9, SLC37A4, SLC3A2, SLIRP, SMAD2, SMAD4, SMAP2, SMARCA5, SMARCB1, SMC1A, SMC2, SMC3, SMC4, SMCHD1, SMG1, SNAP23, SNAP29, SND1, SNF8,
SNPH, SNRNP200, SNRNP35, SNRNP70, SNRPA, SNRPA1, SNRPB, SNRPD1, SNRPD2, SNRPD3, SNRPE, SNRPF, SNU13, SNX1, SNX12, SNX13, SNX14, SNX2, SNX3, SNX4, SNX5, SPECC1L, SPTAN1, SPTBN1, SPTLC1,
SRI, SRM, SRP14, SRP19, SRP68, SRP72, SRP9, SRPRB, SRSF1, SRSF2, SRSF3, SRSF6, SRSF9, SSB, SSBP1, SSR1, SSR3, SSR4, SSRP1, ST13, ST13P4, STAG1, STAM, STAMBPL1, STARD10,
STARD5, STAT1, STAT2, STAT3, STAT5B, STAU1, STEAP3, STIP1, STMN1, STOM, STOML2, STON2, STRN3, STUB1, STX12, STX16, STX17, STX18, STX3, STX4, STX5, STXBP2, STXBP3, SUB1, SUPT16H,
SUPT5H, SV2A, SWAP70, SYK, SYNCRIP, SYNE1, SYNE2, SYNGR1, SYNJ2BP, SYTL3, TAF1, TAF15, TAGLN2, TALDO1, TAP1, TAP2, TARDBP, TARS1, TARS2, TBC1D1, TBC1D15, TBC1D4, TCERG1, TCP1, TEC,
TECR, TERF2, TF, TFAM, TFCP2, TFRC, TGM2, THOC2, TIA1, TIAL1, TIMM10, TIMM23, TIMM44, TIMM50, TJP1, TJP2, TK1, TKFC, TKT, TLN1, TLN2, TM9SF1, TM9SF2, TMED10, TMED2,
TMEM109, TMEM205, TMEM33, TMPO, TMX1, TNFAIP8, TNPO1, TNPO2, TNPO3, TNRC6C, TNS2, TOM1, TOMM22, TOMM34, TOMM70, TOP1, TOP2A, TOPBP1, TP53, TP53BP2, TP53I3, TPI1, TPM1, TPM3, TPR,
TPT1, TPX2, TRAF6, TRAP1, TRAPPC3, TRAPPC4, TRIM24, TRIM25, TRIM28, TRIM33, TRIP11, TRRAP, TTC1, TTC39B, TTC9C, TTLL12, TUBA1A, TUBA1B, TUBA1C, TUBA3C, TUBB, TUBB1, TUBB2A, TUBB3, TUBB4A,
TUBB4B, TUBB6, TUFM, TXLNA, TXLNG, TXN, TYMS, U2AF1, U2AF2, UBA1, UBAP2L, UBC, UBE2C, UBE2L3, UBE2M, UBE2N, UBE2NL, UBE2O, UBL4A, UBL5, UBQLN1, UBR4, UBR5, UBXN1, UCHL3,
UCK2, UFL1, UGDH, UHRF1, ULK3, UNC45A, UNC93B1, UPF1, UPF2, UQCRC1, UQCRC2, URGCP, USE1, USH1C, USP15, USP39, USP54, USP7, USP8, USP9X, UTP18, VAC14, VAMP3, VAMP7, VAMP8,
VAPA, VAPB, VARS1, VASP, VAT1, VAV2, VCAM1, VCL, VCP, VDAC1, VDAC2, VIM, VIPAS39, VPS16, VPS18, VPS25, VPS26A, VPS28, VPS29, VPS33A, VPS33B, VPS35, VPS36, VPS37B, VPS45,
VPS4A, VPS4B, VPS51, VSNL1, VTA1, VTI1A, VTN, WASF2, WASHC2A, WASL, WDR1, WDR11, WDR36, WDR41, WDR48, XPO1, XPO4, XPO5, XPO7, XPOT, XRCC5, XRCC6, YARS1, YBX1, YBX3,
YES1, YIPF1, YKT6, YTHDF2, YWHAB, YWHAE, YWHAG, YWHAH, YWHAQ, YWHAZ, ZFPL1, ZFYVE1, ZMAT5, ZMPSTE24, ZNF768, ZNFX1, ZNG1F, ZW10, ZWILCH, ZWINT, ZYX

Set: RAB10
RAB10, member RAS oncogene family. RAB10 belongs to the RAS (see HRAS; MIM 190020) superfamily of small GTPases. RAB proteins localize to exocytic and endocytic compartments and regulate intracellular vesicle trafficking (Bao et al., 1998 [PubMed 9918381]).[supplied by OMIM, Mar 2009] (NCBI Entrez Gene Database, 10890)
Link: http://www.ncbi.nlm.nih.gov/gene/10890
